# GO0034446 substrate adhesion dependent cell spreading

Organism: Homo sapiens
Source: miEAA, miRWalk GO mature

microRNAs (63):
hsa-miR-423-3p hsa-miR-26a-5p hsa-miR-744-5p hsa-miR-101-3p hsa-miR-26b-5p hsa-miR-125a-5p hsa-miR-122-5p hsa-miR-30c-5p hsa-miR-24-3p hsa-miR-7-5p hsa-miR-126-3p hsa-miR-146a-5p hsa-miR-1-3p hsa-miR-500a-3p hsa-miR-625-5p hsa-miR-194-5p hsa-miR-17-5p hsa-miR-200b-3p hsa-miR-10b-5p hsa-miR-222-3p hsa-miR-92a-3p hsa-miR-193b-3p hsa-miR-19b-3p hsa-miR-335-5p hsa-miR-155-5p
hsa-miR-34a-5p hsa-miR-186-5p hsa-miR-10a-5p hsa-miR-29c-3p hsa-miR-214-3p hsa-miR-26a-2-3p hsa-miR-30a-5p hsa-miR-1226-3p hsa-miR-142-3p hsa-miR-125b-5p hsa-miR-200c-3p hsa-miR-215-5p hsa-miR-205-5p hsa-miR-124-3p hsa-miR-484 hsa-miR-9-5p hsa-miR-192-5p hsa-miR-199b-5p hsa-miR-16-5p hsa-miR-99b-3p hsa-miR-212-3p hsa-miR-542-3p hsa-miR-18a-5p hsa-miR-375-3p hsa-miR-218-5p
hsa-miR-15a-5p hsa-miR-181a-5p hsa-let-7b-5p hsa-miR-652-3p hsa-miR-320a-3p hsa-miR-940 hsa-miR-145-5p hsa-miR-183-5p hsa-miR-191-5p hsa-miR-98-5p hsa-miR-760 hsa-miR-21-5p hsa-miR-615-3p
